supraesophageal ganglion
Drosophila melanogaster, FlyBase phenotype annotations (phenotypic class, or the anatomical structure affected)

The pre-oral neuropils of the brain located above and some of it below the esophagus, comprising three fused ganglia (protocerebrum, deutocerebrum, and tritocerebrum) in the head.

Identifier: FBbt:00003626
Parent terms: is a ganglion; part of brain
Child terms with annotated genes: embryonic brain (31); larval brain (362); deutocerebrum (57); tritocerebrum (10); supraesophageal zone (461); adult cerebral ganglion (400)
Further genes annotated only to more specific terms: 715

Genes whose perturbation gives this phenotype (2):
- yata (yata): yata<KE2.1> PMID:19209226
- noc (no ocelli): noc<35Ba-3> PMID:8289824; noc<35Ba-1> PMID:8289824; noc<35Ba-2> PMID:8289824
